Organism: Mus musculus
Source: miEAA, GO Annotations indirect mature

microRNAs (32):
mmu-let-7e-5p mmu-miR-1187 mmu-miR-124-3p mmu-miR-150-5p mmu-miR-17-5p mmu-miR-182-5p mmu-miR-185-5p mmu-miR-1943-5p mmu-miR-1b-5p mmu-miR-203-3p mmu-miR-20a-5p mmu-miR-27a-3p mmu-miR-3062-5p mmu-miR-3097-5p mmu-miR-31-5p mmu-miR-3473a mmu-miR-425-5p mmu-miR-466a-5p mmu-miR-466b-3p mmu-miR-466c-3p mmu-miR-466d-5p mmu-miR-466e-5p mmu-miR-466f-3p mmu-miR-466i-5p mmu-miR-466k
mmu-miR-466l-5p mmu-miR-466m-3p mmu-miR-466o-3p mmu-miR-466p-3p mmu-miR-466p-5p mmu-miR-489-3p mmu-miR-882

microRNA set: positive regulation of lymphocyte proliferation (GO:0050671)
